Relations of Homo sapiens KIF25-AS1 in curated interaction databases, through Pathway Commons

KIF25-AS1 interacts with KRTAP3-2 (IntAct/BioGRID) [PMID 25416956].